Hematopoietic progenitor cell, Umbilical cord blood
Homo sapiens, CellMarker 2.0

Cell Ontology: CL:0002031
Papers: Hematopoietic stem cells in neonates: any differences between very preterm and term neonates?. PloS one 2014 (PMID 25181353)
Tissue: Umbilical cord blood
Condition: normal

Marker genes (1):
- CD34 (CD34 molecule): experiment (PMID 25181353)
